# telomere formation via telomerase

Organism: Mus musculus
Source: Gene Ontology annotations
Aspect: biological process
Evidence codes: IEA electronic annotation; ISO sequence orthology; ISS sequence or structural similarity

A cellular process that results in the formation of a telomere at a non-telomeric double-stranded DNA end that involves the activity of a telomerase enzyme.

Genes annotated directly (1):
- Wrap53 (WD repeat containing, antisense to Trp53): involved in, ISS; IEA; ISO

Identifier: GO:0032203
Parent terms: is a telomere assembly
